Transcription factor: TLX2 (T cell leukemia homeobox 2)
Species: Homo sapiens
Database: ChEA3 tissue library, retina
Content: genes co-expressed with the factor in samples of this tissue

Co-expressed genes (300):
RPS6KA2, HEG1, CHRDL1, IQCJ-SCHIP1, KCNMA1, FAM20C, PRR16, TAGLN2P1, SYNC, P2RX6, RP11-761N21.2, RP11-550F7.1, DQX1, P2RX6P, KCNIP3, ERCC6, AC234582.2, CSPG4P13, KCNK2, PKM, LPCAT2, RP11-77K12.1, GLIS1, AC003006.7, MMP2,
SOWAHD, DENND10P1, SPOCK1, MEGF6, DAMA-236L13.20, RGS4, CMKLR2, RP11-101E5.7, RP11-101E3.5, GAS2L1, MSMP, SIX1, FN1, DLX5, THY1, CAV1, RP11-261C10.7, HTATSF1P2, PCDHGA11, CCDC190, CYS1, DNMBP, DYSF, FTH1P15, ALG1L6P,
HSPB1P1, GDF6, FOXE1, CCDC85B, KIFBP, PSMD4P1, SHC3, TLR4, ADAMTSL1, G6PD, BCAP29, AC096582.9, CKS1BP3, FTH1P11, GOLGA8G, EDIL3, ARTN, PGAM1, CCBE1, MSRB3, DOK1, GS1-44D20.1, MYL6, NBPF7P, GAS6,
IBSP, MYLKP1, MTX1LP, WNT5B, RASA4DP, LIMA1, FOXS1, CBR3, IFNA1, AMIGO2, FOXC2, NCEH1, CALHM2, LOC440461, LMO7, RUNX2, UGDH, MYO18A, FAM167A, TGFB1I1, ABC13-48559800H2.1, SEMA3F, YBX1P2, CDH18, IFNWP19,
NT5E, CSPG4, ADAM21, CARD19, SIM2, OLFML2A, MEMO1P1, VCAN, NKX3-2, MICOS10P3, BLVRA, XKRX, ITGA5, HTR1D, MYOF, BANK1, STC2, CTD-2583A14.9, ACOT2, SLC20A1, SFRP1, PRSS23, DADB-127H9.10, KCTD4, EEF1DP2,
CYP2F2P, SNRPEP4, GJD3, NGF, RP11-259G18.3, NUDT4B, NUDT4P2, TRIM8, PXK, CITED2, PPIAP19, LMNA, RGS20, CGB8, RP11-1070B7.2, DSTN, PCDHGA7, INHBA, AXL, ATOH8, TGFBR3L, SEMA7A, SLC26A4, KRT81, MLPH,
AGTR1, TMEM255B, RP11-603B24.2, TPM1, PCDHGC5, TRAM2, IFNA8, ISCA1P1, SH3RF1, TNS2, AC090094.1, NKX2-5, EXOC3L1, DLG1, RASA3, GALNT16, PHAX, LXN, HEXIM1, ZCCHC24, CCND3, TCEAL3, FHL2, DRAP1, ZFYVE28,
NRP1, ADAM19, SLC29A1, PDLIM7, CDC42EP3, BAG3, AZIN2, RP11-5P18.10, HSF2BP, KLHL4, ARL14, VCL, UBTD1, FLOT1, RP11-402P6.12, GCNT1, KLF2, PDCD1LG2, ATP10D, CREB3L1, KIRREL3, RARG, ADRA1B, BEX1, GAPDHP40,
VDAC2, RP11-168J18.6, CPA3, KCNN4, ARL16, UCN2, CTXN1, TPM2, VEGFC, SMTN, PCED1B, MACIR, RSU1, RIN1, RP4-576H24.4, GLUD1, THBS1, WDR1, GBP1, S100A16, TMEM171, ADAMTS12, RP11-740N7.4, RPL35P5, CBLN3,
RP11-259P15.3, MGAT5B, STAC, CAVIN1, FAM3C, RP11-544O24.2, PITRM1, ALX1, C19orf73, PMS2P10, SHOX2, KRTAP2-2, SLC9A7P1, ATP8B1, SEC22B, CTB-60B18.15, CTD-3092A11.1, CATSPERQ, FBN1, RP11-989E6.13, TNK2, AC243587.1, HMGN2P5, DHDH, CTD-2516K3.3,
RABEP2, STK17A, RP11-540D14.8, DCBLD1, GIP, ENTPD7, LMOD1, TCAF2P1, RPL23AP6, AKR1B10, PLSCR4, KLHL5, LRP12, GPR176, GLIPR1, GUCD1, ZBTB38, CSF1, C1QTNF2, RPSAP5, CAMK2G, CCDC192, PPM1N, ZNF603P, AC008155.2,
SELPLG, RP11-577H5.5, HPCAL1, WASHC2FP, RP11-10K17.3, OAF, CTD-2518G19.1, ABLIM3, FHOD1, DAB2, CTD-2545G14.7, PLPP4, FAP, ETHE1, SGCE, GBF1, NEXN, GALNT2, ARHGAP18, DSTNP2, SDC3, MYLK2, ITGB1, EHD2, CCDC80
